# PMC7923339-13046 2021 1884 MOESM7 ESM.xlsx-Overlap-3 UTR Lengthened Genes In CPSF6 KD Huh7 Cells AR

Organism: Homo sapiens
Source: Enrichr library Rummagene transcription factors
Set type: gene sets mined from supplementary tables of open-access papers
Resource: https://rummagene.com/

Genes (74):
MFAP1 MRPS35 ZDHHC2 PCNA CCN2 FADS1 BTG3 TPGS2 IL18 RPS23 KHDRBS1 PLAC8 ATP5MJ SLC44A1 BLTP3A TXN2 TIMCC ETF1 BEST1 EIF2AK4 FKBP3 AMFR PP2D1 COPB1 SLC38A2
SNRNP200 COX7C CDS2 ZCRB1 TAF9 HIC2 H1-0 IDH1 RBP4 A2M CMPK1 AFF4 LPP NRP1 CAP1 RRP7A RRP7BP SUGP2 IDH2 ATP5MK FOXA2 TYW5 MRPS33 MRPL47 PRDX1
PABPC1 DHTKD1 TMEM123 EPAS1 PPP1CC MARCKSL1 SMDT1 IGF2 IARS2 NQO1 MRPS28 CMC2 PON3 FBXW11 NOL8 UTP6 RAD1 RPL23A SNX5 DDHD2 YARS1 HEATR5A CCNI PABPC3

Study: PMC7923339
